# Metastatic Malignant Neoplasm to the Leptomeninges

Organism: Homo sapiens
Source: DisGeNET, all sources
Class: Neoplastic Process

Score 0.1 to 0.3 (1):
- EGFR (epidermal growth factor receptor)

Score below 0.1, mostly text-mined (24):
- ALK (ALK receptor tyrosine kinase)
- ERBB2 (erb-b2 receptor tyrosine kinase 2)
- CEACAM5 (CEA cell adhesion molecule 5)
- CSF2 (colony stimulating factor 2)
- LAMC2 (laminin subunit gamma 2)
- SMUG1 (single-strand-selective monofunctional uracil-DNA glycosylase 1)
- BRAF (B-Raf proto-oncogene, serine/threonine kinase)
- C3 (complement C3)
- CST3 (cystatin C)
- EGF (epidermal growth factor)
- GFAP (glial fibrillary acidic protein)
- IGF1 (insulin like growth factor 1)
- KRT19 (keratin 19)
- EPCAM (epithelial cell adhesion molecule)
- MUC1 (mucin 1, cell surface associated)
- OTX2 (orthodenticle homeobox 2)
- PTPN6 (protein tyrosine phosphatase non-receptor type 6)
- PVR (PVR cell adhesion molecule)
- CXCL12 (C-X-C motif chemokine ligand 12)
- CDR3 (Cerebellar degeneration-related autoantigen-3)
- NR0B2 (nuclear receptor subfamily 0 group B member 2)
- EML4 (EMAP like 4)
- CASZ1 (castor zinc finger 1)
- PIRAT1 (PU.1 (SPI1) induced regulator of S100A8 and S100A9 alarmin transcription 1)

UMLS: C1704231
